Organism: Homo sapiens
Source: DGIdb

Targets (5):
- APOA1 (apolipoprotein A1): TdgClinicalTrial
- BRD3 (bromodomain containing 3): inhibitor; ChEMBL, GuideToPharmacology
- BRDT (bromodomain testis associated): inhibitor; ChEMBL
- BRD4 (bromodomain containing 4): inhibitor; ChEMBL, GuideToPharmacology, TTD
- BRD2 (bromodomain containing 2): inhibitor; ChEMBL, GuideToPharmacology

Compound: APABETALONE
